hsa-miR-10b
Homo sapiens, Harmonizome dataset TargetScan Predicted Nonconserved microRNA Targets

microRNA 10b. microRNAs (miRNAs) are short (20-24 nt) non-coding RNAs that are involved in post-transcriptional regulation of gene expression in multicellular organisms by affecting both the stability and translation of mRNAs. miRNAs are transcribed by RNA polymerase II as part of capped and polyadenylated primary transcripts (pri-miRNAs) that can be either protein-coding or non-coding. The primary transcript is cleaved by the Drosha ribonuclease III enzyme to produce an approximately 70-nt stem-loop precursor miRNA (pre-miRNA), which is further cleaved by the cytoplasmic Dicer ribonuclease to generate the mature miRNA and antisense miRNA star (miRNA*) products. The mature miRNA is incorporated into a RNA-induced silencing complex (RISC), which recognizes target mRNAs through imperfect base pairing with the miRNA and most commonly results in translational inhibition or destabilization of the target mRNA. The RefSeq represents the predicted microRNA stem-loop. [provided by RefSeq, Sep 2009] (NCBI Entrez Gene Database, 406903)

Link: http://www.targetscan.org/cgi-bin/targetscan/vert_70/targetscan.cgi?mirg=hsa-miR-10b
Set type: microRNA
Association: target gene-microRNA associations predicted using nonconserved miRNA seed sequences
Measurement: association by computational motif search

Genes (304):
NETO1, ERI2, TFRC, RFPL2, LCA5, PDZD8, SNX18, CCNB3, PLA1A, KCTD18, PRLR, SKA1, ZNF502, FBXO22, ARG2, ABCC3, CREBL2, RPL13A, FAM111B, DENND6A, TNFSF8, TRIM36, JKAMP, RNF112, MAGEC2,
RB1CC1, HERC6, C1QL4, FCF1, LYSMD3, COL4A4, PTPRQ, GLS, YAF2, CNST, GJA5, RALGPS1, TRMT10A, CAVIN2, TNFRSF11B, ARSJ, MAP3K7CL, PIK3C2G, MON2, ZNF215, CHST4, POLH, SAXO6, ZNF154, C6orf132,
OPN4, CLEC2B, GCNA, CCDC7, ARSI, CLEC18A, RNF7, KBTBD13, LHPP, COXFA4, CNPY3, GIMAP8, ERAP2, ZNF425, TRIQK, POP1, ARSK, KLHDC10, ITSN1, OTULINL, RPP38-DT, CLEC18C, NAA60, ITPKC, MLLT10,
HMGXB4, ANKUB1, ZNF43, ZNF664, ZNF492, ZNF517, TMEM192, TMEM178B, CLCC1, TMEM119, BLOC1S5, ZNF254, ZC3HC1, DCTN4, STK16, ACP3, NEGR1, KRTAP22-2, PDE12, LATS1, SBF2, ATP5PB, SSX3, KIRREL1, CLTRN,
ZNF660, KBTBD6, KANSL3, IL5RA, SLCO4C1, SDR42E1, SLC25A16, DNAL4, TMEM62, UTP14C, CAPRIN1, KIAA0753, INF2, FAM131C, ARL13A, TPP2, FAM241A, ZC3HAV1, ZSCAN1, ZBTB6, SLC7A2, CCDC88A, PLA2G2D, GART, MTRNR2L3,
DOK5, RNF2, RNF20, TRPC4AP, ARHGEF11, CPD, SON, TRNT1, STN1, SMTNL2, CROT, RFPL3, HPSE, RAB18, TAB1, DNAI4, KANK4, CRADD, MTRNR2L7, HMGN2, MTRNR2L1, NAA15, TRPV3, CEP170, PRKACA,
MTRNR2L10, M6PR, CEP104, IRAK4, SLU7, NEK6, CRISP1, SNAPC3, PFKFB4, ICA1L, HRH4, EFHC1, CYP7B1, CCDC146, SNU13, ID4, PCBD1, VMA12, MAP1LC3C, ADGRG2, ZNF780B, ZNF689, ZNF83, UAP1, TSEN34,
SLC10A4, EPN3, MTRNR2L4, MTRNR2L5, SPIRE2, HDAC8, HTR7, C10orf105, ANKRD13A, ZNF273, PRAMEF19, ANKLE2, AKR7L, ZNF491, UTP14A, SENP8, GATA3, MTUS1, GINS4, ACAD11, KLHL30, RPS29, MPI, GPR26, LOC391003,
TPCN2, ABRA, LOC286238, LSMEM1, BORA, PANK1, DPP10, H3-5, LRRC8C, PRRG2, SEC14L1, SPATS2L, SOX1, ACKR3, WDR55, IFNAR2, PNO1, CEP83, C20orf203, SRGN, RBP1, SVOP, ZSCAN22, STARD3, SH3D19,
ANKRD1, GNGT1, ARHGAP12, DNAJB7, CDC14A, PLCXD2, LOC400736, SLC25A2, NLGN4Y, PRAMEF14, CSAG1, CSAG3, OSBP2, HID1, CNTFR, CCDC59, ZBTB1, IMPA1, ARPC1A, MYORG, CLEC5A, SS18L2, EML6, CCDC8, CYP24A1,
CD3G, WHAMM, IL6R, CETN1, OTUD1, PRAMEF1, DCANP1, ACTBL2, EDEM1, B3GNT5, FAHD1, CAMLG, PCBD2, PATL1, CRISP3, XIAP, ASAP3, UNC5D, SNRPB2, RBM27, ACKR2, MAN1A2, SAP18, EPPIN-WFDC6, ADGRF1,
HNRNPK, ADAT2, ATRX, WDR5, TBCEL, CRCP, PSMD5, VPS13B, GUF1, MANEAL, PEX26, LBR, SLC39A3, ITGB2, RAB39A, LPAR5, CNOT4, PRKCI, PRKCE, PURG, ZNF69, ASB16-AS1, FCAR, RBM12B, CASP8,
C15orf40, MED1, C1QTNF6, ITGA1
